Organism: Homo sapiens
Source: Alliance of Genome Resources disease annotations
Evidence codes: IAGP association of genotype and phenotype

Associated genes (1):
- ALG2 (ALG2 alpha-1,3/1,6-mannosyltransferase): implicated, IAGP

Disease: congenital myasthenic syndrome 14
A congenital myasthenic syndrome characterized by autosomal recessive inheritance of slowly progressive development of limb-girdle muscle weakness with onset in early childhood that has material basis in homozygous mutation in the ALG2 gene on chromosome 9q22.
Identifier: DOID:0110669
Synonyms: CMS14; CMSTA3; congenital myasthenic syndrome 14, with tubular aggregates; congenital myasthenic syndrome with tubular aggregates 3
Parent terms: is a autosomal recessive disease; is a congenital myasthenic syndrome
